Organism: Homo sapiens
Source: Enrichr library Jensen DISEASES
Set type: genes associated with a disease
Resource: http://diseases.jensenlab.org/

Genes (10):
- TEN1 (TEN1 subunit of CST complex)
- TSR1 (TSR1 ribosome maturation factor)
- KCNA4 (potassium voltage-gated channel subfamily A member 4)
- DPYSL5 (dihydropyrimidinase like 5)
- PSMB11 (proteasome subunit beta 11)
- OMG (oligodendrocyte myelin glycoprotein)
- AIRE (autoimmune regulator)
- TTN (titin)
- MUSK (muscle associated receptor tyrosine kinase)
- LRP4 (LDL receptor related protein 4)

Set: Thymoma
